# fatal familial insomnia

Organism: Homo sapiens
Source: GenCC gene-disease validity submissions

Genes (1):
- PRNP (prion protein (Kanno blood group)): supportive (autosomal dominant, Orphanet) PMID:20301407

Identifier: MONDO:0010808
